Organism: Homo sapiens
Source: ChEA3 tissue library, hematopoietic
Content: genes co-expressed with the factor in samples of this tissue

Co-expressed genes (300):
CHTF8, SEC61A1, PDIA4, LMNB2, U2AF2, PTBP1, PRPF19, PFN1, NOP9, GANAB, TELO2, NELFB, TMED9, CLPTM1, LMNB1, TMEM102, P4HB, EIF5A, CFL1, SND1, TMEM109, PRELID1, KHSRP, TRAF7, SLC52A2,
LRRC59, EIF4G1, SCRIB, SURF4, TRIM28, PDIA6, EIF4A1, TTLL12, USP5, PSMD3, CALM3, GPS1, LPCAT1, BOP1, PGAM1, SDF4, MAZ, IDH2, SENP3, ISOC2, AP1S1, ESRRA, CLUH, SSRP1, NEURL4,
PPP6R1, RBM42, ZBTB12, ATAD3A, MRPL12, CENPB, RPP25, FBXL19, APH1A, CCDC106, CYC1, SREBF2, SLC35B2, MCM2, ATP13A1, C1QBP, NACC1, IMPDH1, HIRA, CCAR2, WDR5, NUP210, TOMM40, PKM, MRM1,
LMAN2, POLDIP2, AP3D1, RRS1, SRRT, AK2, PCYT2, HYOU1, ZSWIM3, ACTG1, NPM3, YKT6, WDR18, KIAA0930, SLC25A10, GJD3, EEF2, HNRNPF, VARS1, DGCR2, KIFC1, LRFN4, RECQL4, ARHGDIA, WBP1LP2,
AKT1, HNRNPM, SLC39A7, HNRNPUL2-BSCL2, CALR, DAZAP1, MTA2, SRSF1, SH3BP5L, DPP7, MLLT1, RALY, TMEM250, UBE2M, PDIA3, RP11-343C2.11, VCP, LSM4, EIF4H, STIP1, SLC1A5, MLEC, ACTN4, ZNF768, MRPS34,
H2AX, YWHAG, ADAT3, NSMF, TUBB, UBTF, HDGF, OAZ1, FKBP4, ANKRD63, SCAF1, PSME3, HNRNPUL1, ACTR2, FBXW5, RPN1, FUT7, FASN, MYDGF, CBX8, RP11-201K10.3, HNRNPK, NOMO2, PCNA, HDLBP,
NDOR1, PCBP1, GTF2H4, DUSP5P1, SF3A2, DNAJC5, PES1, HMGA1, CHERP, HNRNPA2B1, ANXA6, GNB1, ATP1A1, USP19, NOMO1, ESYT1, BLTP2, ANAPC2, PRRC2A, SLC4A2, RAC3, MGAT2, OGDH, WNT6, NUCB1,
PPIA, ZNF598, KLHL17, RANGAP1, RPS2, SLC7A1, UBA1, IRAK1, ISY1-RAB43, SCYL1, KIRREL2, NFE2L1, PRR12, MOGS, TUBB4B, CORO1B, PODXL2, KLHDC3, MLC1, YBX1, ABHD16B, FMC1-LUC7L2, ACADVL, SLC38A10, DCAF15,
ELAVL1, RPS6KA1, DDB1, SMARCB1, UPF1, DHCR24, HNRNPAB, CSK, SART1, GPAA1, KLF16, PRMT1, DPP3, ABHD17A, CNOT3, PKN1, ATRN, LSS, UBE2S, WDR1, FBL, DGKZ, INO80E, HNRNPUL2, COPE,
LRP5, SAE1, SPINDOC, INPPL1, BAG6, GSK3A, ILF3, AKR7A2, HSF1, TLN1, TSKS, ATP6AP1, TMSB4X, ASF1B, CTU1, HSP90B1, PGAP6, PTGES3, CORO1A, RP11-5A19.5, TYMS, KCNAB2, HSPA8, NCLN, MAF1,
PSAT1, TBL3, ERF, GNB2, PTGES2, PFKL, CSNK1G2, APOC2, CAPN15, CEP131, PLPPR3, CLCN7, ARF5, XBP1, EIF3B, GLYR1, HNRNPL, RPL6, SLC25A3, RAB40C, SSBP4, RAB35, JSRP1, IPO7, DHCR7,
DDX54, HMGA1P8, IPO4, ZNF777, EGLN2, FUS, ENDOG, ATP2A2, TUBA1B, HSPBP1, SREBF1, MED16, PYCR2, SLC38A5, OS9, PGD, SCD, NCAPD2, CCR2, MTA1, EPOP, SNAPC2, RAVER1, MAN2B1, SYMPK

Transcription factor: PREB (prolactin regulatory element binding)
